Organism: Caenorhabditis elegans
Source: WormEnrichr library Anatomic Associations WormBase 2018
Set type: genes associated with an anatomical structure

Genes (19):
ooc-3, mbk-2, wrm-1, plp-1, mrg-1, oma-2, par-3, spn-4, sun-1, par-6, ooc-5, pie-1, klp-16, nos-2, oma-1, mes-3, gpa-16, scc-1, dnc-1

Set: P0(WBbt:0004422)
